# proct

Organism: Caenorhabditis elegans
Source: WormBase anatomy annotations

Male proctodeum, union of intestine and vas deferens, contains copulatory spicules

Genes expressed here (3):
- cog-1 (Homeobox domain-containing protein): WBPaper00005610
- egl-17 (uncharacterized protein): WBPaper00003579
- lin-29 (C2H2-type domain-containing protein;Zinc finger transcription factor lin-29): WBPaper00003403

Identifier: WBbt:0004810
Parent terms: is a proctodeal cell
